# XPNPEP3

Organism: Homo sapiens
Source: miEAA, miRTarBase mature

microRNAs (63):
- hsa-miR-1827
- hsa-miR-455-3p
- hsa-miR-575
- hsa-miR-4505
- hsa-miR-1-3p
- hsa-miR-4684-5p
- hsa-miR-642a-5p
- hsa-miR-5693
- hsa-miR-6818-3p
- hsa-miR-1910-3p
- hsa-miR-3159
- hsa-miR-181c-5p
- hsa-miR-1247-3p
- hsa-miR-8082
- hsa-miR-4676-5p
- hsa-miR-24-3p
- hsa-miR-6756-3p
- hsa-miR-4284
- hsa-miR-5589-5p
- hsa-miR-4802-5p
- hsa-miR-562
- hsa-miR-5699-3p
- hsa-miR-10b-5p
- hsa-miR-6894-3p
- hsa-miR-181b-5p
- hsa-miR-5787
- hsa-miR-10a-5p
- hsa-miR-181a-5p
- hsa-miR-6895-3p
- hsa-miR-6732-3p
- hsa-miR-3127-3p
- hsa-miR-6776-5p
- hsa-miR-6814-5p
- hsa-miR-339-5p
- hsa-miR-219b-3p
- hsa-miR-6741-5p
- hsa-miR-8485
- hsa-miR-377-3p
- hsa-miR-191-3p
- hsa-miR-150-5p
- hsa-miR-1470
- hsa-miR-6511a-5p
- hsa-miR-6499-3p
- hsa-miR-6746-5p
- hsa-miR-6514-3p
- hsa-miR-4275
- hsa-miR-4653-3p
- hsa-miR-7977
- hsa-miR-4649-3p
- hsa-miR-5697
- hsa-miR-619-5p
- hsa-miR-181d-5p
- hsa-miR-4421
- hsa-miR-4262
- hsa-miR-4534
- hsa-miR-16-5p
- hsa-miR-298
- hsa-miR-6778-3p
- hsa-miR-143-5p
- hsa-miR-6858-3p
- hsa-miR-761
- hsa-miR-593-3p
- hsa-miR-4667-3p
